Organism: Macaca mulatta
Source: Gene Ontology annotations
Aspect: biological process
Evidence codes: IBA biological aspect of ancestor; IEA electronic annotation

Genes annotated directly (4):
- AMELX (amelogenin X-linked): involved in, IEA; IBA
- AMELY (amelogenin Y-linked): involved in, IBA
- FAM20A (FAM20A golgi associated secretory pathway pseudokinase): involved in, IBA; IEA
- FAM20C (FAM20C golgi associated secretory pathway kinase): involved in, IBA

GO term: enamel mineralization
The process in which calcium salts, mainly carbonated hydroxyapatite, are deposited in tooth enamel.
Identifier: GO:0070166
Parent terms: is a tooth mineralization; part of amelogenesis
